Relations of Homo sapiens C2orf49 in MSigDB transcription factor motif sets, through Pathway Commons

C2orf49 has its expression controlled by E4F1; ELK1; GABPA; GABPB2.